Episodic respiratory distress
Homo sapiens, Human Phenotype Ontology gene annotations

Identifier: HP:0004885
Synonyms: Episodic difficulty breathing; respiratory distress, episodic
Parent terms: is a Respiratory distress

Genes with this phenotype in their diseases (11):
- MT-ND4 (mitochondrially encoded NADH dehydrogenase 4): Mitochondrial DNA-associated Leigh syndrome (ORPHA:255210, occasional)
- MT-ND1 (mitochondrially encoded NADH dehydrogenase 1): Mitochondrial DNA-associated Leigh syndrome (ORPHA:255210, occasional)
- MT-TK (mitochondrially encoded tRNA lysine): Mitochondrial DNA-associated Leigh syndrome (ORPHA:255210, occasional)
- MT-ND6 (mitochondrially encoded NADH dehydrogenase 6): Mitochondrial DNA-associated Leigh syndrome (ORPHA:255210, occasional)
- MT-ND3 (mitochondrially encoded NADH dehydrogenase 3): Mitochondrial DNA-associated Leigh syndrome (ORPHA:255210, occasional)
- MT-TL1 (mitochondrially encoded tRNA leucine 1 (UUA/G)): Mitochondrial DNA-associated Leigh syndrome (ORPHA:255210, occasional)
- MT-ATP6 (mitochondrially encoded ATP synthase 6): Mitochondrial DNA-associated Leigh syndrome (ORPHA:255210, occasional)
- MT-ND2 (mitochondrially encoded NADH dehydrogenase 2): Mitochondrial DNA-associated Leigh syndrome (ORPHA:255210, occasional)
- MT-ND5 (mitochondrially encoded NADH dehydrogenase 5): Mitochondrial DNA-associated Leigh syndrome (ORPHA:255210, occasional)
- MT-TW (mitochondrially encoded tRNA tryptophan): Mitochondrial DNA-associated Leigh syndrome (ORPHA:255210, occasional)
- MT-TV (mitochondrially encoded tRNA valine): Mitochondrial DNA-associated Leigh syndrome (ORPHA:255210, occasional)
